# mRNA 3'-end processing (GO:0031124)

Organism: Drosophila melanogaster
Source: FlyEnrichr library GO Biological Process GeneRIF
Set type: genes linked to the term through PubMed papers that mention both

Genes (14):
Slbp Sym Tailor AGO1 betaTub56D ewg Cpsf100 snRNA:U7 3346241 elav FLASH Cpsf73 e(y)2 Nbr
